ZNF598 (Homo sapiens): relations recorded in curated interaction databases

ZNF598 interacts with ACE2 (BioGRID) [PMID 36057605]; ACSL3 (BioGRID) [PMID 28685749]; ACTB (IntAct/BioGRID) [PMID 26496610]; ACTG1 (BioGRID) [PMID 28685749]; ACTR1A (BioGRID) [PMID 28685749]; ADPGK (BioGRID) [PMID 28685749]; AGK (BioGRID) [PMID 28685749]; AIFM1 (BioGRID) [PMID 28685749]; AIMP1 (BioGRID) [PMID 28685749]; AIMP2 (BioGRID) [PMID 28685749]; AJUBA (BioGRID) [PMID 33961781]; AKAP12 (BioGRID) [PMID 28685749]; ANKFY1 (BioGRID) [PMID 28685749]; ANKRD17 (BioGRID) [PMID 29395067]; ANXA2 (BioGRID) [PMID 28685749]; APEX1 (BioGRID) [PMID 28986522]; ARCN1 (BioGRID) [PMID 28685749]; ARG1 (BioGRID) [PMID 28685749]; ASCC3 (BioGRID) [PMID 28757607]; ATAD1 (BioGRID) [PMID 28685749]; ATAD3B (BioGRID) [PMID 28685749]; ATP1A1 (BioGRID) [PMID 28685749]; ATP1B3 (BioGRID) [PMID 28685749]; ATP2A2 (BioGRID) [PMID 28685749]; ATP2B1 (BioGRID) [PMID 28685749].
ZNF598 interacts with ATP5F1A (BioGRID) [PMID 28685749]; ATP5F1B (BioGRID) [PMID 28685749]; ATP5F1C (BioGRID) [PMID 28685749]; ATP5PB (BioGRID) [PMID 28685749]; ATP5PD (BioGRID) [PMID 28685749]; ATP5PO (BioGRID) [PMID 28685749]; AZGP1 (BioGRID) [PMID 28685749]; BAG2 (BioGRID) [PMID 33961781]; BAG6 (BioGRID) [PMID 28685749]; BCAP31 (BioGRID) [PMID 28685749]; BICD2 (BioGRID) [PMID 28718761]; BSG (BioGRID) [PMID 28685749]; CAD (BioGRID) [PMID 28685749]; CADM1 (BioGRID) [PMID 28685749]; CALML5 (BioGRID) [PMID 28685749]; CAND1 (BioGRID) [PMID 28685749]; CANX (BioGRID) [PMID 28685749]; CAP1 (BioGRID) [PMID 28685749]; CAPRIN1 (BioGRID) [PMID 29395067]; CASP14 (BioGRID) [PMID 28685749]; CCAR1 (BioGRID) [PMID 28685749]; CCAR2 (BioGRID) [PMID 28685749]; CCNF (BioGRID) [PMID 33729478, 36114006]; CCT2 (BioGRID) [PMID 28685749]; CCT3 (BioGRID) [PMID 28685749].
ZNF598 interacts with CCT4 (BioGRID) [PMID 28685749]; CCT5 (BioGRID) [PMID 28685749]; CCT6A (BioGRID) [PMID 28685749]; CCT7 (BioGRID) [PMID 28685749]; CCT8 (BioGRID) [PMID 28685749]; CDA (HPRD) [PMID 16169070]; CDC73 (BioGRID) [PMID 28685749]; CDSN (BioGRID) [PMID 28685749]; CEP44 (IntAct/BioGRID) [PMID 26638075]; CERS2 (BioGRID) [PMID 28685749]; CFTR (IntAct) [PMID 36012204]; CHD4 (BioGRID) [PMID 28685749]; CKAP4 (BioGRID) [PMID 28685749]; CKAP5 (BioGRID) [PMID 28685749]; CLASP2 (BioGRID) [PMID 28685749]; CLIP1 (BioGRID) [PMID 28685749]; CLTC (BioGRID) [PMID 28685749]; CMBL (BioGRID) [PMID 28685749]; CNOT9 (BioGRID) [PMID 29395067]; COPA (BioGRID) [PMID 28685749]; COPB1 (BioGRID) [PMID 28685749]; COPB2 (BioGRID) [PMID 28685749]; COPE (BioGRID) [PMID 28685749]; COPG1 (BioGRID) [PMID 28685749]; COPG2 (BioGRID) [PMID 28685749].
ZNF598 interacts with CSDE1 (BioGRID) [PMID 29395067]; CSE1L (BioGRID) [PMID 28685749]; CSTA (BioGRID) [PMID 28685749]; CUL3 (BioGRID) [PMID 35563538]; CXCL8 (BioGRID) [PMID 30917308]; CYB5R3 (BioGRID) [PMID 28685749]; DARS1 (BioGRID) [PMID 26344197, 28685749]; DBN1 (IntAct/HPRD) [PMID 16169070]; DCD (BioGRID) [PMID 28685749]; DCTN1 (BioGRID) [PMID 28685749, 34079125]; DCTN2 (BioGRID) [PMID 28685749]; DDOST (BioGRID) [PMID 28685749]; DDX3X (BioGRID) [PMID 29395067]; DDX6 (BioGRID) [PMID 29395067]; DIS3L (IntAct/BioGRID) [PMID 20531386]; DNAJA1 (BioGRID) [PMID 28685749]; DNAJA2 (BioGRID) [PMID 28685749]; DSC1 (BioGRID) [PMID 28685749]; DSG1 (BioGRID) [PMID 28685749]; DSP (BioGRID) [PMID 28685749]; DVL2 (BioGRID) [PMID 36398662]; EBP (BioGRID) [PMID 28685749]; EEF1G (BioGRID) [PMID 28685749]; EEF2 (BioGRID) [PMID 28685749]; EIF2B2 (BioGRID) [PMID 28685749].
ZNF598 interacts with EIF3A (BioGRID) [PMID 28685749]; EIF3B (BioGRID) [PMID 28685749, 35271311]; EIF3C (BioGRID) [PMID 28685749]; EIF3D (BioGRID) [PMID 28685749]; EIF3E (BioGRID) [PMID 28685749]; EIF3F (BioGRID) [PMID 28685749]; EIF3G (BioGRID) [PMID 28685749]; EIF3H (BioGRID) [PMID 28685749]; EIF3I (BioGRID) [PMID 28685749]; EIF3K (BioGRID) [PMID 28685749]; EIF3L (BioGRID) [PMID 28685749]; EIF3M (BioGRID) [PMID 28685749]; EIF4E2 (BioGRID) [PMID 22751931, 28685749]; EIF4G1 (BioGRID) [PMID 28685749]; ENO1 (BioGRID) [PMID 28685749]; EPPK1 (BioGRID) [PMID 28685749]; EPRS1 (BioGRID) [PMID 28685749]; ESR1 (IntAct/BioGRID) [PMID 31527615, 33731348]; FABP5 (BioGRID) [PMID 28685749]; FAM178B (IntAct) [PMID 16169070]; FARSA (BioGRID) [PMID 28685749]; FASN (BioGRID) [PMID 28685749]; FBP1 (BioGRID) [PMID 32041737]; FBXW7 (BioGRID) [PMID 33658012]; FLNA (BioGRID) [PMID 28685749].
ZNF598 interacts with FLNB (BioGRID) [PMID 28685749]; FMR1 (BioGRID) [PMID 29395067]; FOXS1 (IntAct/BioGRID) [PMID 25609649]; FXR1 (BioGRID) [PMID 29395067]; FXR2 (BioGRID) [PMID 29395067]; GALNT2 (BioGRID) [PMID 28685749]; GANAB (BioGRID) [PMID 28685749]; GAPDH (BioGRID) [PMID 28685749]; GATAD2B (BioGRID) [PMID 28685749]; GCN1 (BioGRID) [PMID 28685749]; GDI2 (BioGRID) [PMID 35831314]; GGCT (BioGRID) [PMID 28685749]; GIGYF1 (IntAct/BioGRID) [PMID 28685749, 30917308, 33053355, 33961781]; GIGYF2 (IntAct/BioGRID) [PMID 22751931, 28685749, 30917308, 33053355]; GOLIM4 (BioGRID) [PMID 28685749]; GSDMA (BioGRID) [PMID 28685749]; GSK3B (BioGRID) [PMID 34729304]; H2BC15 (BioGRID) [PMID 28685749]; H4C1 (BioGRID) [PMID 28685749]; H4C11 (BioGRID) [PMID 28685749]; H4C12 (BioGRID) [PMID 28685749]; H4C13 (BioGRID) [PMID 28685749]; H4C14 (BioGRID) [PMID 28685749]; H4C15 (BioGRID) [PMID 28685749]; H4C16 (BioGRID) [PMID 28685749].
ZNF598 interacts with H4C2 (BioGRID) [PMID 28685749]; H4C3 (BioGRID) [PMID 28685749]; H4C4 (BioGRID) [PMID 28685749]; H4C5 (BioGRID) [PMID 28685749]; H4C6 (BioGRID) [PMID 28685749]; H4C8 (BioGRID) [PMID 28685749]; H4C9 (BioGRID) [PMID 28685749]; HACD3 (BioGRID) [PMID 28685749]; HBA1 (BioGRID) [PMID 28685749]; HBA2 (BioGRID) [PMID 28685749]; HBB (BioGRID) [PMID 28685749]; HDAC2 (BioGRID) [PMID 28685749]; HDLBP (BioGRID) [PMID 22939629, 29395067]; HNRNPH1 (BioGRID) [PMID 28685749]; HOXA3 (BioGRID) [PMID 28685749]; HSF1 (BioGRID) [PMID 36339263]; HSP90AA1 (BioGRID) [PMID 28685749]; HSP90AB1 (BioGRID) [PMID 28685749]; HSPA1A (BioGRID) [PMID 28685749]; HSPA1B (BioGRID) [PMID 28685749]; HSPA2 (BioGRID) [PMID 33961781]; HSPA5 (BioGRID) [PMID 28685749]; HSPA7 (BioGRID) [PMID 28685749]; HSPA8 (BioGRID) [PMID 28685749]; HSPA9 (BioGRID) [PMID 28685749].
ZNF598 interacts with HSPD1 (BioGRID) [PMID 28685749]; HSPH1 (BioGRID) [PMID 28685749]; IARS1 (BioGRID) [PMID 28685749]; IFNLR1 (BioGRID) [PMID 36379255]; IKBIP (BioGRID) [PMID 28685749]; IMMT (BioGRID) [PMID 28685749]; INSIG2 (BioGRID) [PMID 32322062]; IPO4 (BioGRID) [PMID 28685749]; IPO5 (BioGRID) [PMID 28685749]; IPO7 (BioGRID) [PMID 28685749]; IPO8 (BioGRID) [PMID 28685749]; IRS4 (BioGRID) [PMID 28685749]; JUP (BioGRID) [PMID 28685749]; KARS1 (BioGRID) [PMID 28685749]; KBTBD7 (IntAct/BioGRID) [PMID 28514442, 33961781]; KDM1A (BioGRID) [PMID 28685749]; KIAA2013 (BioGRID) [PMID 28685749]; KIF11 (BioGRID) [PMID 28685749]; KIF5B (BioGRID) [PMID 28685749]; KLC1 (BioGRID) [PMID 28685749]; KPNB1 (BioGRID) [PMID 28685749]; KPRP (BioGRID) [PMID 28685749]; KRT17 (BioGRID) [PMID 28685749]; KRT2 (BioGRID) [PMID 28685749]; KTN1 (BioGRID) [PMID 28685749].
ZNF598 interacts with LAMP1 (BioGRID) [PMID 28685749]; LAMP2 (BioGRID) [PMID 28685749]; LARS1 (BioGRID) [PMID 28685749]; LBR (BioGRID) [PMID 28685749]; LCN1 (BioGRID) [PMID 28685749]; LMAN1 (BioGRID) [PMID 28685749]; LMAN2 (BioGRID) [PMID 28685749]; LMBR1L (BioGRID) [PMID 31073040]; LMNB1 (BioGRID) [PMID 28685749]; LMNB2 (BioGRID) [PMID 28685749]; LRRC59 (BioGRID) [PMID 28685749]; LRRFIP1 (BioGRID) [PMID 28685749]; LRRK2 (IntAct) [PMID 31046837]; LTBP1 (BioGRID) [PMID 28685749]; LTF (BioGRID) [PMID 28685749]; LYZ (BioGRID) [PMID 28685749]; MAP1B (BioGRID) [PMID 28685749]; MAP2K3 (BioGRID) [PMID 27684187]; MAPRE1 (BioGRID) [PMID 35271311]; MAPRE3 (BioGRID) [PMID 34079125]; MARCKS (BioGRID) [PMID 28685749]; MARS1 (BioGRID) [PMID 28685749]; MEX3B (BioGRID) [PMID 29395067]; MID1 (BioGRID) [PMID 28685749]; MOV10 (BioGRID) [PMID 29395067].
ZNF598 interacts with MTA2 (BioGRID) [PMID 28685749]; MTCH2 (BioGRID) [PMID 28685749]; MTMR4 (BioGRID) [PMID 28675297]; MYBBP1A (BioGRID) [PMID 28685749]; MYH10 (BioGRID) [PMID 28685749]; MYH9 (BioGRID) [PMID 28685749]; NAA40 (BioGRID) [PMID 33916271]; NBEAL2 (BioGRID) [PMID 28685749]; NCAM1 (BioGRID) [PMID 28685749]; NCAPD2 (BioGRID) [PMID 28685749]; NCAPG (BioGRID) [PMID 28685749]; NCAPH (BioGRID) [PMID 28685749]; NDUFA9 (BioGRID) [PMID 28685749]; NDUFS1 (BioGRID) [PMID 28685749]; NDUFS2 (BioGRID) [PMID 28685749]; NDUFS3 (BioGRID) [PMID 28685749]; NIN (BioGRID) [PMID 28718761]; NINL (IntAct/BioGRID) [PMID 26638075, 28718761]; NME2 (BioGRID) [PMID 28685749]; NOMO1 (BioGRID) [PMID 28685749]; NOTCH2 (BioGRID) [PMID 28685749]; NT5C2 (BioGRID) [PMID 28685749]; NTRK1 (BioGRID) [PMID 25921289]; NUFIP2 (BioGRID) [PMID 29395067]; NUP133 (BioGRID) [PMID 28685749].
ZNF598 interacts with NUP210 (BioGRID) [PMID 28685749]; NUP93 (BioGRID) [PMID 28685749]; OTUD4 (BioGRID) [PMID 28685749]; PAK5 (IntAct/BioGRID) [PMID 28514442]; PDLIM5 (BioGRID) [PMID 32737199]; PGAM5 (BioGRID) [PMID 28685749]; PGRMC1 (BioGRID) [PMID 28685749]; PHB1 (BioGRID) [PMID 28685749]; PHB2 (BioGRID) [PMID 28685749]; PHGDH (BioGRID) [PMID 28685749]; PIGR (BioGRID) [PMID 28685749]; PIP (BioGRID) [PMID 28685749]; PKM (BioGRID) [PMID 28685749]; PLEKHA4 (BioGRID) [PMID 31091453]; POC1B (IntAct/BioGRID) [PMID 28514442, 33961781]; POR (BioGRID) [PMID 28685749]; PPIA (BioGRID) [PMID 28685749]; PPM1B (BioGRID) [PMID 28685749]; PPP2R5A (BioGRID) [PMID 28685749]; PRDX1 (BioGRID) [PMID 28685749]; PRDX4 (BioGRID) [PMID 28685749]; PRDX6 (BioGRID) [PMID 28685749]; PRKDC (BioGRID) [PMID 28685749]; PRKN (BioGRID) [PMID 35256949]; PRMT1 (BioGRID) [PMID 34728620].
ZNF598 interacts with PRMT5 (BioGRID) [PMID 28685749]; PRPF40A (BioGRID) [PMID 35271311]; PRR4 (BioGRID) [PMID 28685749]; PSMA1 (BioGRID) [PMID 28685749]; PSMA4 (BioGRID) [PMID 28685749]; PSMA5 (BioGRID) [PMID 28685749]; PSMA6 (BioGRID) [PMID 28685749]; PSMB4 (BioGRID) [PMID 28685749]; PSMB7 (BioGRID) [PMID 28685749]; PSMC1 (BioGRID) [PMID 28685749]; PSMC2 (BioGRID) [PMID 28685749]; PSMC3 (BioGRID) [PMID 28685749]; PSMC4 (BioGRID) [PMID 28685749]; PSMC5 (BioGRID) [PMID 28685749]; PSMC6 (BioGRID) [PMID 28685749]; PSMD1 (BioGRID) [PMID 28685749]; PSMD11 (BioGRID) [PMID 28685749]; PSMD13 (BioGRID) [PMID 28685749]; PSMD14 (BioGRID) [PMID 28685749]; PSMD2 (BioGRID) [PMID 28685749]; PSMD3 (BioGRID) [PMID 28685749]; PSMD4 (BioGRID) [PMID 28685749]; PSMD6 (BioGRID) [PMID 28685749]; PSMD7 (BioGRID) [PMID 28685749]; PSPC1 (BioGRID) [PMID 35271311].
ZNF598 interacts with QARS1 (BioGRID) [PMID 28685749]; RAB7A (BioGRID) [PMID 28685749]; RACK1 (BioGRID) [PMID 28685749, 35271311]; RARS1 (BioGRID) [PMID 28685749]; RBBP4 (BioGRID) [PMID 28685749]; RBBP7 (BioGRID) [PMID 28685749]; REST (BioGRID) [PMID 28685749]; RIGI (BioGRID) [PMID 31433974, 32513696]; RMDN3 (BioGRID) [PMID 32877691]; RNF40 (BioGRID) [PMID 28685749]; RPA1 (BioGRID) [PMID 24332808]; RPA2 (BioGRID) [PMID 24332808]; RPA3 (BioGRID) [PMID 24332808]; RPL10 (IntAct/BioGRID) [PMID 26496610]; RPL32 (BioGRID) [PMID 28685749]; RPL8 (BioGRID) [PMID 30293783]; RPN1 (BioGRID) [PMID 28685749]; RPN2 (BioGRID) [PMID 28685749]; RPS10 (BioGRID) [PMID 28685749, 36302773]; RPS16 (BioGRID) [PMID 28685749, 35271311]; RPS18 (BioGRID) [PMID 28685749]; RPS2 (BioGRID) [PMID 28685749]; RPS20 (BioGRID) [PMID 34079125, 36302773]; RPS24 (BioGRID) [PMID 34079125]; RPS27 (BioGRID) [PMID 28685749].
ZNF598 interacts with RPS3 (BioGRID) [PMID 28685749]; RPS6 (BioGRID) [PMID 28685749]; RPS9 (BioGRID) [PMID 28685749]; RUVBL1 (BioGRID) [PMID 28685749]; S100A7 (BioGRID) [PMID 28685749]; S100A8 (BioGRID) [PMID 28685749]; S100A9 (BioGRID) [PMID 28685749]; SAMM50 (BioGRID) [PMID 28685749]; SBSN (BioGRID) [PMID 28685749]; SCAMP3 (BioGRID) [PMID 28685749]; SCARB1 (BioGRID) [PMID 28685749]; SCARB2 (BioGRID) [PMID 28685749]; SEPTIN7 (BioGRID) [PMID 28685749]; SEPTIN9 (BioGRID) [PMID 28685749]; SERBP1 (BioGRID) [PMID 34079125]; SERPINB12 (BioGRID) [PMID 28685749]; SERPINB3 (BioGRID) [PMID 28685749]; SF1 (IntAct) [PMID 26420826]; SFN (IntAct) [PMID 36931259]; SFXN1 (BioGRID) [PMID 28685749]; SLC16A1 (BioGRID) [PMID 28685749]; SLC1A5 (BioGRID) [PMID 28685749]; SLC25A1 (BioGRID) [PMID 28685749]; SLC25A13 (BioGRID) [PMID 28685749]; SLC25A3 (BioGRID) [PMID 28685749].
ZNF598 interacts with SLC25A5 (BioGRID) [PMID 28685749]; SLC25A6 (BioGRID) [PMID 28685749]; SLC31A1 (BioGRID) [PMID 33961781]; SLC33A1 (IntAct/BioGRID) [PMID 26496610]; SLC3A2 (BioGRID) [PMID 28685749]; SMC1A (BioGRID) [PMID 28685749]; SMC2 (BioGRID) [PMID 28685749]; SMC3 (BioGRID) [PMID 28685749]; SMC4 (BioGRID) [PMID 28685749]; SPTAN1 (BioGRID) [PMID 28685749]; SPTBN1 (BioGRID) [PMID 28685749]; SRPRA (BioGRID) [PMID 28685749]; SSR1 (BioGRID) [PMID 28685749]; STAU1 (BioGRID) [PMID 29395067, 36232890]; STK25 (IntAct/BioGRID) [PMID 26186194, 28514442, 33961781]; STK38 (BioGRID) [PMID 28685749]; STK38L (BioGRID) [PMID 28685749]; STT3A (BioGRID) [PMID 28685749]; SUN2 (BioGRID) [PMID 28685749]; SURF4 (BioGRID) [PMID 28685749]; SYMPK (BioGRID) [PMID 28685749]; SYNCRIP (BioGRID) [PMID 26344197]; SYNE3 (BioGRID) [PMID 34079125]; TANK (IntAct/BioGRID) [PMID 30561431]; TCOF1 (BioGRID) [PMID 28685749].
ZNF598 interacts with TCP1 (BioGRID) [PMID 28685749]; TGM1 (BioGRID) [PMID 33961781]; TGM3 (BioGRID) [PMID 28685749]; TIMM50 (BioGRID) [PMID 28685749]; TKT (BioGRID) [PMID 28685749]; TMEM43 (BioGRID) [PMID 28685749]; TMPO (BioGRID) [PMID 28685749]; TNIP2 (IntAct/BioGRID) [PMID 30561431]; TNPO1 (BioGRID) [PMID 28685749]; TNPO3 (BioGRID) [PMID 28685749]; TOMM40 (BioGRID) [PMID 28685749]; TOP3B (BioGRID) [PMID 29395067]; TP53 (BioGRID) [PMID 32807901]; TPX2 (BioGRID) [PMID 22939629]; TRIM21 (BioGRID) [PMID 28685749]; TRIM25 (BioGRID) [PMID 29117863]; TRIM28 (BioGRID) [PMID 28685749]; TRIM67 (BioGRID) [PMID 36215168]; TRMT1 (BioGRID) [PMID 22939629]; TUBA1B (BioGRID) [PMID 28685749]; TUBB (BioGRID) [PMID 28685749]; TUBB4B (BioGRID) [PMID 28685749]; TUBB8 (BioGRID) [PMID 28685749]; TUFM (BioGRID) [PMID 28685749]; TXN (BioGRID) [PMID 28685749].
ZNF598 interacts with UBAP2L (BioGRID) [PMID 29395067]; UBD (BioGRID) [PMID 31433974]; UBE2D1 (BioGRID) [PMID 30293783]; UBE2D2 (BioGRID) [PMID 28685749]; UBE2D3 (BioGRID) [PMID 28685749, 36302773]; UBE2L3 (BioGRID) [PMID 28685749, 33961781]; UBE2S (BioGRID) [PMID 22939629]; UNK (BioGRID) [PMID 29395067]; UQCRC2 (BioGRID) [PMID 28685749]; USP11 (IntAct/BioGRID) [PMID 26496610]; USP2 (BioGRID) [PMID 22751931]; USP9X (BioGRID) [PMID 28685749, 33507233]; VAPA (BioGRID) [PMID 28685749]; VAPB (BioGRID) [PMID 28685749]; VCP (BioGRID) [PMID 28685749]; VDAC1 (BioGRID) [PMID 28685749]; VDAC2 (BioGRID) [PMID 28685749]; VDAC3 (BioGRID) [PMID 28685749]; WDR26 (BioGRID) [PMID 28685749]; WDR77 (BioGRID) [PMID 28685749]; WWOX (BioGRID) [PMID 24550385]; XPO1 (BioGRID) [PMID 28685749]; XPO5 (BioGRID) [PMID 28685749]; XPO7 (BioGRID) [PMID 28685749]; XPOT (BioGRID) [PMID 28685749].
ZNF598 interacts with XRCC3 (IntAct/BioGRID) [PMID 26496610]; YTHDF2 (BioGRID) [PMID 29395067]; YTHDF3 (BioGRID) [PMID 29395067]; YWHAE (IntAct/BioGRID) [PMID 28685749, 35271311, 36931259]; YWHAZ (BioGRID) [PMID 35271311]; ZC3H7A (BioGRID) [PMID 29395067, 30995489]; ZC3HAV1 (BioGRID) [PMID 29395067]; ZFP36 (BioGRID) [PMID 29395067]; ZIC4 (IntAct) [PMID 16169070]; ZMYND10 (BioGRID) [PMID 28685749]; ZRANB1 (BioGRID) [PMID 35944360]; ZYX (BioGRID) [PMID 34079125].
ZNF598 is in a complex with EIF4E2 (IntAct) [PMID 14681455, 28698298, 33053355]; GIGYF1 (IntAct) [PMID 14681455, 28698298, 33053355]; GIGYF2 (IntAct) [PMID 14681455, 28698298, 33053355].